Organism: Xenopus laevis
Source: Alliance of Genome Resources disease annotations
Evidence codes: IEA electronic annotation

Associated genes (2):
- cog6.S (component of oligomeric golgi complex 6 S homeolog): implicated via orthology, IEA based on COG6 (Hsa)
- cog6.L (component of oligomeric golgi complex 6 L homeolog): implicated via orthology, IEA based on COG6 (Hsa)

Disease: congenital disorder of glycosylation type IIl
A congenital disorder of glycosylation type II that has material basis in an autosomal recessive mutation of the COG6 gene on chromosome 13q14.11.
Identifier: DOID:0070264
Synonyms: CDG2L; CDG IIl; CDGIIl; CDG syndrome type IIL; COG6-CGD; COG6-CONGENITAL DISORDER OF GLYCOSYLATION
Parent terms: is a congenital disorder of glycosylation type II; is a autosomal recessive disease
